RALGDS (Homo sapiens): relations recorded in curated interaction databases

RALGDS interacts with AFDN (HPRD) [PMID 10545207]; ALG3 (HPRD) [PMID 10545207]; ARRB1 (BioGRID/HPRD) [PMID 12105416]; ARRB2 (BioGRID/HPRD) [PMID 12105416]; CASP8 (BioGRID) [PMID 21525013]; CC2D2B (IntAct/BioGRID) [PMID 30021884]; CD68 (IntAct/BioGRID) [PMID 21988832]; CDC42 (IntAct) [PMID 23175184]; CDH1 (IntAct) [PMID 23175184]; CNKSR1 (BioGRID/HPRD) [PMID 14749388]; CTNNB1 (IntAct) [PMID 23175184]; CYSRT1 (IntAct/BioGRID) [PMID 32296183]; FADD (BioGRID) [PMID 21525013]; HOXA1 (IntAct/BioGRID) [PMID 32296183]; HRAS (BIND/IntAct/DIP/BioGRID/HPRD) [PMID 7809086, 7935463, 7972015, 8550624, 9038168, 9150145 and 10 more]; KDR (IntAct) [PMID 23175184]; KIF14 (BioGRID) [PMID 31586073]; KRAS (BioGRID/HPRD) [PMID 7809086, 10783161, 21988832]; KRTAP10-8 (IntAct/BioGRID) [PMID 32296183]; LRPAP1 (BioGRID) [PMID 10783161]; MAPK3 (BIND/IntAct/BioGRID/HPRD) [PMID 9155018, 25241761]; MRAS (BioGRID/HPRD) [PMID 9400994, 10498616]; NF2 (BIND/HPRD) [PMID 16007223]; PDK1 (BioGRID) [PMID 11889038]; PDPK1 (HPRD) [PMID 11889038].
RALGDS interacts with PDYN (BIND) [PMID 9516482]; PRKCZ (IntAct) [PMID 23175184]; RAF1 (DIP) [PMID 19075231]; RAP1A (BIND/IntAct/BioGRID/HPRD) [PMID 10022812, 10085114, 10922060, 11786539, 15856025, 16142231 and 1 more]; RAP1B (IntAct/BioGRID) [PMID 21988832, 22705156, 32296183]; RAP1GAP (HPRD) [PMID 12464615]; RAP2A (BioGRID/HPRD) [PMID 10085114, 11786539, 28405688]; RAP2B (BioGRID/HPRD) [PMID 10085114, 11786539]; RAPGEF2 (BioGRID) [PMID 7809086]; RIN1 (BioGRID) [PMID 10545207]; RIT1 (IntAct/BioGRID) [PMID 10545207]; RIT2 (HPRD) [PMID 10545207]; RRAS (BioGRID/HPRD) [PMID 7809086]; RRAS2 (BioGRID/HPRD) [PMID 11788587, 21988832]; SNCA (BioGRID) [PMID 20448034]; TNIP2 (BioGRID) [PMID 27609421]; TP63 (IntAct) [PMID 12692135]; TRIM25 (BioGRID) [PMID 29117863].